Organism: Homo sapiens
Source: Harmonizome dataset GeneRIF Biological Term Annotations
Set type: biological term
Association: gene-biological term associations from literature-supported statements describing functions of genes
Measurement: association by literature curation

Genes (87):
- MUM1
- CDK4 (cyclin dependent kinase 4)
- PRKAA1 (protein kinase AMP-activated catalytic subunit alpha 1)
- TPSAB1 (tryptase alpha/beta 1)
- BCL2 (BCL2 apoptosis regulator)
- S100A13 (S100 calcium binding protein A13)
- KDM5B (lysine demethylase 5B)
- CTSD (cathepsin D)
- CDH1 (cadherin 1)
- SOX10 (SRY-box transcription factor 10)
- NFKB1 (nuclear factor kappa B subunit 1)
- CTSK (cathepsin K)
- HLA-G (major histocompatibility complex, class I, G)
- MKI67 (marker of proliferation Ki-67)
- RB1 (RB transcriptional corepressor 1)
- MAPK1 (mitogen-activated protein kinase 1)
- SOX2 (SRY-box transcription factor 2)
- NRAS (NRAS proto-oncogene, GTPase)
- AKT1 (AKT serine/threonine kinase 1)
- XAF1 (XIAP associated factor 1)
- SLC2A1 (solute carrier family 2 member 1)
- S100A6 (S100 calcium binding protein A6)
- KRAS (KRas proto-oncogene, GTPase)
- KCNH2 (potassium voltage-gated channel subfamily H member 2)
- GJA1 (gap junction protein alpha 1)
- IGF2BP3 (insulin like growth factor 2 mRNA binding protein 3)
- TERT (telomerase reverse transcriptase)
- PAX3 (paired box 3)
- CD34 (CD34 molecule)
- DPP7 (dipeptidyl peptidase 7)
- SPARC (secreted protein acidic and cysteine rich)
- S100A1 (S100 calcium binding protein A1)
- PIK3R1 (phosphoinositide-3-kinase regulatory subunit 1)
- DCXR (dicarbonyl and L-xylulose reductase)
- VDR (vitamin D receptor)
- WT1 (WT1 transcription factor)
- MC1R (melanocortin 1 receptor)
- HSPA8 (heat shock protein family A (Hsp70) member 8)
- POU4F1 (POU class 4 homeobox 1)
- GRM1 (glutamate metabotropic receptor 1)
- CTNNB1 (catenin beta 1)
- MMP8 (matrix metallopeptidase 8)
- PTGS2 (prostaglandin-endoperoxide synthase 2)
- SNCA (synuclein alpha)
- BRAF (B-Raf proto-oncogene, serine/threonine kinase)
- OGG1 (8-oxoguanine DNA glycosylase)
- HRAS (HRas proto-oncogene, GTPase)
- BECN1 (beclin 1)
- AMACR (alpha-methylacyl-CoA racemase)
- MAP1LC3A (microtubule associated protein 1 light chain 3 alpha)
- EZR (ezrin)
- NR4A2 (nuclear receptor subfamily 4 group A member 2)
- CMA1 (chymase 1)
- RARB (retinoic acid receptor beta)
- MIR21 (microRNA 21)
- ALCAM (activated leukocyte cell adhesion molecule)
- NR4A1 (nuclear receptor subfamily 4 group A member 1)
- MIA (MIA SH3 domain containing)
- PMEL (premelanosome protein)
- PIK3CG (phosphatidylinositol-4,5-bisphosphate 3-kinase catalytic subunit gamma)
- NES (nestin)
- CDKN1B (cyclin dependent kinase inhibitor 1B)
- CCND1 (cyclin D1)
- GNA11 (G protein subunit alpha 11)
- CDKN1C (cyclin dependent kinase inhibitor 1C)
- STAT3 (signal transducer and activator of transcription 3)
- FOXD3 (forkhead box D3)
- GPNMB (glycoprotein nmb)
- EGF (epidermal growth factor)
- MIR155 (microRNA 155)
- CDC7 (cell division cycle 7)
- GLB1 (galactosidase beta 1)
- GNAQ (G protein subunit alpha q)
- LGALS3 (galectin 3)
- S100B (S100 calcium binding protein B)
- NEWENTRY
- CDH2 (cadherin 2)
- MITF (melanocyte inducing transcription factor)
- HIF1A (hypoxia inducible factor 1 subunit alpha)
- TP53 (tumor protein p53)
- SLC2A3 (solute carrier family 2 member 3)
- IRF4 (interferon regulatory factor 4)
- BMP7 (bone morphogenetic protein 7)
- CDKN2A (cyclin dependent kinase inhibitor 2A)
- PECAM1 (platelet and endothelial cell adhesion molecule 1)
- KIT (KIT proto-oncogene, receptor tyrosine kinase)
- BAP1 (BRCA1 associated deubiquitinase 1)

Gene set: melanocytic
